Organism: Macaca mulatta
Source: Gene Ontology annotations
Aspect: biological process
Evidence codes: IBA biological aspect of ancestor; IEA electronic annotation

Genes annotated directly (3):
- CLEC7A (C-type lectin domain containing 7A): involved in, IEA
- CRTAM: involved in, IBA; IEA
- CADM1: involved in, IBA; IEA

Further genes annotated to more specific terms (68):
- MSN (moesin)
- ARHGAP35 (Rho GTPase activating protein 35)
- CD209L2 (C-type lectin CD209L2)
- CNTN2 (contactin 2)
- SPA17 (sperm autoantigenic protein 17)
- ST6GALNAC6 (ST6 N-acetylgalactosaminide alpha-2,6-sialyltransferase 6)
- DSCAM
- ZP1 (zona pellucida glycoprotein 1)
- ZPBP2 (zona pellucida binding protein 2)
- IGLON5 (IgLON family member 5)
- FCN3 (ficolin 3)
- ROBO4 (roundabout guidance receptor 4)
- ROBO1 (roundabout guidance receptor 1)
- ZP4 (zona pellucida glycoprotein 4)
- PLXND1 (plexin D1)
- PRF1 (perforin 1)
- COLEC12 (collectin subfamily member 12)
- DCST1 (DC-STAMP domain containing 1)
- CDK5R1 (cyclin dependent kinase 5 regulatory subunit 1)
- IGSF9 (immunoglobulin superfamily member 9)
- RTN4 (reticulon 4)
- ROBO3 (roundabout guidance receptor 3)
- SCARB1 (scavenger receptor class B member 1)
- TMEM81 (transmembrane protein 81)
- PALLD (palladin, cytoskeletal associated protein)
- MEGF8 (multiple EGF like domains 8)
- EPHA4 (EPH receptor A4)
- ADAM2 (ADAM metallopeptidase domain 2)
- CD81 (CD81 molecule)
- DSCAML1
- SPACA4 (sperm acrosome associated 4)
- EPHB2 (EPH receptor B2)
- IZUMO1R (IZUMO1 receptor, JUNO)
- LOC709999 (disintegrin and metalloproteinase domain-containing protein 1a-like)
- ADAM1 (a disintegrin and metalloproteinase domain 1)
- EMB (embigin)
- MYPN (myopalladin)
- OPCML
- VDAC2 (voltage dependent anion channel 2)
- TEX101 (testis expressed 101)
- CD6 (CD6 molecule)
- CRTAC1 (cartilage acidic protein 1)
- CD209 (CD209 molecule)
- LY6K (lymphocyte antigen 6 family member K)
- ROBO2 (roundabout guidance receptor 2)
- ALDOA (aldolase, fructose-bisphosphate A)
- NEXN (nexilin F-actin binding protein)
- ADGRB1 (adhesion G protein-coupled receptor B1)
- LOC712405
- ZP2 (zona pellucida glycoprotein 2)
- ZP3 (zona pellucida glycoprotein 3)
- A0A5F7ZIX6
- NPTN (neuroplastin)
- FETUB (fetuin B)
- GAP43 (growth associated protein 43)
- SPACA6 (sperm acrosome associated 6)
- TREM2 (triggering receptor expressed on myeloid cells 2)
- ZPBP (zona pellucida binding protein)
- EPHB3 (EPH receptor B3)
- YWHAZ (tyrosine 3-monooxygenase/tryptophan 5-monooxygenase activation protein zeta)
- CD9 (CD9 molecule)
- NTM (neurotrimin)
- UBAP2L (ubiquitin associated protein 2 like)
- ADAM18 (ADAM metallopeptidase domain 18)
- IZUMO1 (izumo sperm-oocyte fusion 1)
- NCAM2
- BSG (basigin)
- DCST2 (DC-STAMP domain containing 2)

GO term: cell recognition
The process in which a cell in an organism interprets its surroundings.
Identifier: GO:0008037
Synonyms: recognition of surroundings by cell
Parent terms: is a cellular process
Child terms with annotated genes: phagocytosis, recognition (7); neuron recognition (29); cell-cell recognition (33)
